Organism: Homo sapiens
Source: miEAA, NPInter mature

microRNAs (1):
hsa-miR-106a-3p

microRNA set: AC074391.1
